Organism: Homo sapiens
Source: miEAA, NPInter mature

microRNAs (1):
- hsa-miR-106a-3p

microRNA set: RP1-38C16.2
